Disease: Dyssomnias
Species: Homo sapiens
Database: Rat Genome Database disease ontology annotations
Description: A broad category of sleep disorders characterized by either hypersomnolence or insomnia. The three major subcategories include intrinsic (i.e., arising from within the body) (SLEEP DISORDERS, INTRINSIC), extrinsic (secondary to environmental conditions or various pathologic conditions), and disturbances of circadian rhythm. (From Thorpy, Sleep Disorders Medicine, 1994, p187)
Identifier: DOID:9002111
Synonyms: Adjustment Sleep Disorder; Adjustment Sleep Disorders; Dyssomnia; Environmental Sleep Disorder; Environmental Sleep Disorders; Extrinsic Sleep Disorder
Parent terms: is a sleep disorder
Child terms with annotated genes: advanced sleep phase syndrome (9); Intrinsic Sleep Disorders (270); Sleep Deprivation (21)
Evidence codes: EXP inferred from experiment

Genes annotated directly (2):
- HNMT (histamine N-methyltransferase): EXP from CTD PMID:33310825
- RAI1 (retinoic acid induced 1): EXP from CTD PMID:19752160

Further genes annotated to more specific terms (297):
WDR20, KIF5B, LEP, RUSC2, CHKB, PSAT1, ARVCF, PTPRD, HECW2, TRAPPC4, IL10, ITPR1, CAMK2B, NR3C1, CST3, HCRT, DSCAM, CRH, HLA-DQA1, GTF2I, LINS1, POLR3A, NFIL3, NEXMIF, SLC12A2,
ASPM, ADORA1, SOCS2, HP, COL2A1, CCL2, LMX1B, NAV3, UGP2, TARDBP, IL33R, AANAT, SLC6A4, F11, SCN5A, SELENON, ARID1A, TRA2B, MYORG, PHOX2B, EEF2, TIMELESS, NTRK1, PLXND1, IDS,
GNAS, MMP9, TBX1, CHD2, CTTN, PER3, ARID1B, DYRK1A, TNF, NGB, PHIP, LEPR, DRD3, ADAR, CTSH, VPS13D, P2RY11, GSR, ADIPOQ, MOG, ALMS1, GLS, ADORA2A, CTSA, TNFRSF1A,
ARV1, TAC1, RET, CNP, SLC35A2, CPT2, MAPT, HBB, PPARGC1A, YPEL3, CTSK, DDX3X, ASXL2, JPH3, HLA-DPB1, CREBBP, SLC30A9, PRNP, POMC, TSC2, HGSNAT, CACNA1A, KDM5B, CHD4, NAA10,
ACE, NOTCH2, EIF5A, GABRR3, LTC4S, MTOR, S100B, SERPINE1, CPT1B, IL6, GDNF, PURA, ANK3, CYP27A1, SLC2A10, WDR44, PTGS1, ZNF292, BICD2, GABRB3, GHRL, BACE1, SDHD, COX20, CRP,
MEGF10, KIF7, DEAF1, PTGS2, MTMR8, CPLANE1, CTSS, KMT2A, VDR, SRCAP, NF1, FLVCR1, TRA, BHLHE40, CSNK2A1, PLA2G7, ELN, EIF2S3, HTR2C, SURF1, ATXN3, AFG2B, TF, PTCH1, COL6A1,
TRH, ARMC9, HLA-DRB1, MYO1H, SLC25A42, MUC1, COL4A1, TBP, NRP2, NRGN, NPY, CTLA4, SLC9A3, QARS1, RPS6KA3, CD40LG, HNF1A, NALCN, QRICH1, BCHE, ICAM1, MT-ND5, BRWD3, EDNRA, SATB2,
STX1B, SHANK3, IL6R, GNPTAB, SPOP, ALX4, SMC1A, GCH1, CYSLTR2, LBX1, INS, MECP2, GHSR, METTL23, GHRH, TLX3, TBCD, SPTLC1, CXCL6, IL33, HMOX1, ANKRD11, CHRNA3, AGO2, ZBTB18,
DRD1, HLA-DQB1, TACR1, RHOBTB2, SFTPB, INO80, NRG1, PER2, ACTB, MEIS1, KCNA1, BAZ2B, PUF60, SLC11A2, MAGEL2, DDC, CCL5, POC1A, CAMTA1, KCNQ3, NPC1, CRY1, GC, CHD7, IL1B,
GRIN2B, PIK3CA, CP, BMP7, EDN1, NSD1, NOS2, DLAT, PENK, APOE, NEFL, LDLR, EHMT1, MAP4, APP, TMEM208, GATA4, SCN10A, TPH2, BDNF, PDGFB, CHD8, CSNK1D, CTCF, MAP2K4,
DENND5B, NOS3, RORC, TUBB2A, HCRTR2, NGF, ARHGEF9, AGTPBP1, ADRB1, MIR223, CAMK2D, LAS1L, TUBB4A, TTN, HTR2A, UNC80, MIR146A, GJB4, NAMPT, WDR26, TGFB2, AFF3, ATN1, WNK3, PRR12,
EIF3G, TRRAP, CYSLTR1, SLC17A5, BRSK2, DNMT1, STAT1, SCN2A, GLI2, EDN3, RTN4IP1, VARS2, PTX3, ZFX, RELA, IL18, FGFR3, ABCB1, BTBD9, NUBPL, CYBA, KMT2C
